# regulation of protein targeting to mitochondrion (GO:1903214)

Organism: Rattus norvegicus
Source: miEAA, GO Annotations indirect mature

microRNAs (4):
rno-miR-103-3p, rno-miR-107-3p, rno-miR-19b-3p, rno-miR-30e-5p
